Organism: Mus musculus
Source: Alliance of Genome Resources disease annotations
Evidence codes: IEA electronic annotation

Associated genes (1):
- Tcf3 (transcription factor 3): implicated via orthology, IEA based on TCF3 (Hsa)

Disease: agammaglobulinemia 8A
An agammaglobulinemia that has material basis in heterozygous dominant-negative mutation in the TCF3 gene on chromosome 19p13.
Identifier: DOID:0081140
Synonyms: agammaglobulinemia 8A, autosomal dominant; agammaglobulinemia 8, autosomal dominant; agammaglobulinemia, autosomal dominant, due to TCF3 defect; AGM8A
Parent terms: is a autosomal dominant disease; is a Agammaglobulinemia 8
